# Rash and other nonspecific skin eruption

Organism: Homo sapiens
Source: Enrichr library PheWeb 2019
Set type: genes mapped to variants associated with a trait
Resource: http://pheweb.sph.umich.edu/

Genes (26):
- ADAMTS5 (ADAM metallopeptidase with thrombospondin type 1 motif 5)
- ADSS2 (adenylosuccinate synthase 2)
- ARAP2 (ArfGAP with RhoGAP domain, ankyrin repeat and PH domain 2)
- ASTN2 (astrotactin 2)
- CALN1 (calneuron 1)
- CMYA5 (cardiomyopathy associated 5)
- DCLK3 (doublecortin like kinase 3)
- ENTPD3 (ectonucleoside triphosphate diphosphohydrolase 3)
- GNAZ (G protein subunit alpha z)
- ITGA4 (integrin subunit alpha 4)
- LRRC28 (leucine rich repeat containing 28)
- MYOZ2 (myozenin 2)
- OTOS (otospiralin)
- PALLD (palladin, cytoskeletal associated protein)
- PLCH1 (phospholipase C eta 1)
- PTN (pleiotrophin)
- PTPRE (protein tyrosine phosphatase receptor type E)
- RAB36 (RAB36, member RAS oncogene family)
- RPS6KA2 (ribosomal protein S6 kinase A2)
- RSPH14 (radial spoke head 14 homolog)
- SLC10A2 (solute carrier family 10 member 2)
- TNFAIP3 (TNF alpha induced protein 3)
- TUB (TUB bipartite transcription factor)
- ZNF184 (zinc finger protein 184)
- ZNF391 (zinc finger protein 391)
- ZNF83 (zinc finger protein 83)
